ZNF438 (zinc finger protein 438)
Homo sapiens, ChEA3 tissue library, retina

Content: genes co-expressed with the factor in samples of this tissue

Co-expressed genes (300):
MSS51, SEPSECS, CR848007.2, RP11-562I5.1, SCYL3, RP11-295P9.13, ANKRD20A2P, MASP2, RP11-611L7.2, ART3, RP11-195B21.3, RPL12P30, RP11-3B12.4, PROKR1, ECT2L, RP11-694I15.7, ZFP2, ZKSCAN7, EBLN2, ZNF140, CNTLN, OR9K1P, ZNF454, NSUN6, RPS4XP16,
RP4-635E18.9, RBM48, IQCC, SLC6A3, TTC23L, AC005752.10, QTMAN, MAML3, C5, PGBD4P3, AK3P3, SLC10A7, ZFP37, TPTE2P1, ZNF184, RP4-777O23.3, LRRC70, CCDC174, DEUP1, SNCAIP, TAFA2, NRARP, PPIEL, CDH12P2, RPSAP41,
PCDHB3, RP3-344J20.1, SLCO5A1, LDHAL6A, SECISBP2, TRIM13, RP11-203L2.3, PAPOLG, ZNF704, RP3-382I10.7, AC005154.7, SULT1C4, CTNNA3, TRAPPC11, CBR4, GPR21, PCDHB19P, CCT6A3P, PLGLB1, CFAP206, CEP162, TAS2R10, HAUS3, NEUROG2, ACMSD,
MYO1H, EIF3EP1, PURG, ASCL1, OR7E89P, CDCA4P1, EFCAB7, EPC1, MTRF1, EQTN, SLC2A3P2, OR7E7P, HMGB1P41, LFNG, ZNF214, TRMT10B, RASGEF1B, ZBTB10, GLP1R, RP11-33B1.1, ZC3H10, ADAM1B, EGFL8, THAP2, ZSCAN21,
CEP97, RP11-342L8.2, ZNF189, AC011290.5, RP11-142C4.4, PDZK1, AP000641.1, CTC-563A5.4, MED28, MTHFD2L, RP11-526D8.11, GLYATL1P2, MRPS31P5, MAEL, RP11-553K23.2, PRSS42P, MPPED2, GDF7, SMLR1, RP11-311B14.1, ZNF619, LRRTM3, P2RY12, ST13P20, CTD-2517O10.5,
SNX18P4, CCDC73, TRDMT1, NAA16, SPATA1, C8orf44, ZNF660, ZNF501, SCTR, RP11-320L11.2, SLC10A4, ZNF713, GAPDHP42, BTNL2, RP11-307F22.2, RP11-1023L17.1, CYP7B1, ATF7IP, N4BP2, RP4-665N4.4, TAS2R20, RP11-488L18.6, PHIP, SPINK7, ELOCP19,
ZFP69, NPY1R, TAS2R4, ABI2, ABCA11P, RP11-445J14.1, ANKRD20A1, FOXP2, DHX36, FUT4, ANKRD26P4, RP11-159H10.4, RP11-183E9.2, MYB, CEP68, MED28P8, RP11-114M5.1, ZBTB37, HSD17B7P2, ASCL2, ZSCAN23, TFDP2, AC006994.1, ZNF678, VIRMA,
C1GALT1P1, NODAL, AC087350.1, RP11-162G10.1, WDR5B, KANSL1L, CSRNP3, TRIM60P18, ZNF107, RP11-263K4.1, RMDN2, SCAND3P1, MRPS21P3, COL6A6, BTF3P12, RP5-966M1.7, ARMH1, WDR19, HDAC1P2, GJE1, PHB1P4, RP11-621K7.1, BTG1P1, GDPD4, GS1-304P7.2,
SNRPGP18, AC073109.2, GTF2IRD2B, ZNF3, RP11-159H10.1, RP11-617J18.1, RP11-278C7.1, RP11-573M3.3, RP11-10G15.4, DDX10P1, NUP35, RPL7L1P8, ASPRV1, ZNF620, ZSCAN31, ATP6V1G1P4, RP11-174C7.3, ZNF292, PP2D1, E2F5, KLHL7, RP4-730K3.3, LGR4, AC068134.10, SAYSD1,
RP1-97D16.1, GPHRB, PRDM10, B3GALT1, DDX59, ZNF732, AC006042.8, ZNF141, RPL17P19, RP3-465N24.5, EMSY, RP11-23J9.7, RFX3, OSGEPL1, RP11-524C21.1, TTPA, LRCH3, DCAF16, RP11-373N22.4, PBX1, ZNF879, RP11-885B4.2, ERICH6B, KRT18P63, MED17,
CREB1, N4BP2L2, TMEM218, ANKRD16, METTL14, RP11-131K17.1, RP3-382I10.3, DUSP28, PHB1P13, SPICE1, PLEKHA1, L1TD1, RP5-966M1.6, PTPRZ1, OTUD4P1, MAB21L1, NGLY1, RP11-441M10.1, RNF122, LCORL, RASA4CP, SLC23A1, AC007000.10, ACTR3BP4, RP5-837I24.5,
CHD7, DLL1, SAMM50P1, C6orf163, GS1-304P7.1, ZNF485, FUT9, MRPS31P4, PNPT1P1, PRSS51, RIT1, GPALPP1, CD207, HADHAP1, RP11-712B9.6, ATP6AP1L, LHCGR, ZNF250, AP000889.1, KCTD10P1, FERRY3, RPL21P32, RP11-335G20.7, RP11-98H4.4, ILDR2
